Organism: Homo sapiens
Source: miEAA, miRWalk GO mature

microRNAs (30):
- hsa-let-7b-5p
- hsa-miR-10a-5p
- hsa-miR-122-5p
- hsa-miR-1226-3p
- hsa-miR-124-3p
- hsa-miR-125a-5p
- hsa-miR-130b-5p
- hsa-miR-149-5p
- hsa-miR-16-5p
- hsa-miR-181a-5p
- hsa-miR-186-5p
- hsa-miR-192-5p
- hsa-miR-21-5p
- hsa-miR-215-5p
- hsa-miR-218-5p
- hsa-miR-221-3p
- hsa-miR-24-3p
- hsa-miR-26b-5p
- hsa-miR-30a-5p
- hsa-miR-335-5p
- hsa-miR-34a-5p
- hsa-miR-421
- hsa-miR-455-3p
- hsa-miR-505-5p
- hsa-miR-615-3p
- hsa-miR-629-3p
- hsa-miR-92a-3p
- hsa-miR-92b-3p
- hsa-miR-96-5p
- hsa-miR-99a-5p

microRNA set: GO0034063 stress granule assembly
